Organism: Candida albicans SC5314
Source: Candida Genome Database phenotype annotations

Genes whose perturbation gives this phenotype (1):
- NDU1: null, homozygous diploid, classical genetics PMID:33720927

Phenotype: respiratory growth: decreased (ethanol)
Parent terms: is a respiratory growth: decreased
